Organism: Homo sapiens
Source: Harmonizome dataset GeneSigDB Published Gene Signatures
Set type: PubMedID
Association: gene-PubMedID associations by PubMedID of publication reporting gene signature
Measurement: association by data aggregation

Genes (40):
ACTB, ALOX5AP, ANXA2, ARHGDIB, AURKA, BCAP31, BLNK, CALM1, CASC3, CCL17, CCL2, CD36, CLEC5A, CSF2RB, CSTA, CYBB, CYCS, DPYSL2, ENO1, FCER1A, FTL, GABARAP, HLA-DQA1, HSP90AB1, IGSF6,
IL2RG, IRF2BP2, IRF4, LIPA, MRC1, MS4A6A, NCSTN, PTBP3, S100B, SPP1, SULF2, TGFBI, TMSB4X, TUBA1B, TUBB

Set: 12176896-Table1
Study: PMID:12176896
Link: http://genesigdb.org/genesigdb/signaturedetail.jsp?signatureId=12176896-Table1
